# CDK19

Organism: Homo sapiens
Source: Harmonizome dataset Pathway Commons Protein-Protein Interactions
Set type: interacting protein
Association: protein-protein associations from low-throughput or high-throughput protein-protein interaction data
Measurement: association by data aggregation

cyclin-dependent kinase 19. This gene encodes a protein that is one of the components of the Mediator co-activator complex. The Mediator complex is a multi-protein complex required for transcriptional activation by DNA binding transcription factors of genes transcribed by RNA polymerase II. The protein encoded by this gene is similar to cyclin-dependent kinase 8 which can also be a component of the Mediator complex. Alternative splicing results in multiple transcript variants encoding distinct isoforms. [provided by RefSeq, Jul 2014] (NCBI Entrez Gene Database, 23097)

Genes (370):
TARDBP, TRAFD1, ATP5F1A, EIF3F, ATP5F1B, KPNA2, SEC61A1, NPM1, TMPO, NSDHL, TTI1, ATP1B3, RUVBL1, RAI14, ZC3H13, RAD23B, PHGDH, DNAJB12, CMSS1, PSMC6, OSBPL8, HCFC1, POLR2G, TRIP13, RFC3,
TRIM28, TAF6, MED11, DDX3X, AGPS, NLRX1, COPB2, APMAP, MED1, ESYT2, ERC1, RANGAP1, PIKFYVE, LETM1, BCL6, HSPD1, RB1CC1, P4HB, NOP58, MED27, KPNA4, PTBP1, HDAC6, MED29, TAF11,
STT3A, ANAPC1, POLR2I, PGAM5, CLPB, COMT, RSL1D1, MTX1, RNPC3, PPIG, MED4, GNAQ, GNPAT, TBCD, HSPA1B, FBL, HSPA9, RAB5B, NIPSNAP1, CCNT1, BAG2, MED13L, TBP, ELL, SMC1A,
ARL8B, ZNF281, TMED9, HM13, ANAPC5, DCD, MYBBP1A, MOGS, DYNC1LI1, HACD3, AHCTF1, TMEM161A, CCNC, MED7, ATP5F1C, POLR2E, DHRS7, UBTF, SEC22B, DYNC1I2, CCT3, CSTF1, SCFD1, SLC7A5, UNC45A,
ATAD3B, CTCF, DNAJA2, MED8, CHD9, POLR2C, CYP51A1, TCOF1, UBR5, LRPPRC, DDOST, XPO1, GPAT4, TAF4B, YWHAE, EPHX1, CUTA, ACSL3, PRP4K, IPO7, DYNC1LI2, HSPA1L, DDB1, CDK9, ATR,
CCT4, RPL14, TAF13, AKAP8L, MED20, HLA-C, SRP68, PTPN1, HAX1, VAC14, NUP210, NOMO1, IPO4, PTGES2, TOR1AIP1, DDX52, SPTLC1, NOLC1, DHCR7, NDUFS3, EEF1A1, CERS1, LMBR1, SLC3A2, RBM39,
TUBA1C, SMN2, RPL3, HAUS7, RAB5C, RDH13, DYNC1H1, MED23, TAF1, SMARCA4, BCAP31, MTDH, TUFM, TMX1, TRMT112, AFF1, ZBTB9, TM9SF4, MED14, NRF1, CLPTM1, PYCR2, STT3B, TBC1D15, VCP,
HSPA8, TAF15, ARFGEF1, TFRC, RAB14, P3H1, NONO, POLR2H, PRPF19, CANX, ATP1A1, DHRS7B, FAF2, LUC7L3, RPAP2, NOP56, MED15, TAF7, PNN, AUP1, POLR2L, SRP72, UBE3C, ATP5PO, CCAR1,
LRRC59, AZGP1, SRPRB, PPP6C, TAF10, NOC4L, TAF2, FDFT1, ACSL1, SACM1L, NUMA1, HEATR1, MON2, EMD, SCCPDH, MED31, TIMM50, AFG3L2, HNRNPM, AIFM1, B3GNT1, NUP93, VAT1, ATP5PB, CIP2A,
CDC23, HECTD1, NOL8, RNPS1, TAF8, GPN1, SMC3, YWHAQ, RECQL5, MSH6, MED13, POLR2B, DNAJA1, YWHAZ, WRNIP1, KLHDC2, MED28, POLR2J, APOD, TRAP1, PRKAR2A, SRSF3, DNM2, SPTLC2, TNPO1,
GDPD1, SUCLA2, PGRMC2, COPB1, LMNA, MASP1, TAF9, RAB4A, PGRMC1, TAF4, SCAMP3, EIF4A1, FKBP15, MED25, DDX21, ACIN1, MED30, RAB8A, ELL2, U2SURP, DIMT1, TOMM70, ANAPC2, SCO2, MED24,
EAF1, PAK1, MED18, NCLN, RAB2A, ALDH3A2, LPCAT1, ZCCHC10, CLPX, RTN4, DPM1, SLC25A5, DDX50, PIP, COMMD4, MED17, CAPRIN1, EXOC4, DDX39B, CAD, DDX31, CDK8, SRSF7, ATP2B4, NDUFS2,
HUWE1, ELL3, ACSL4, SUZ12, MYEF2, TAF5, MED16, GPN3, DDX20, XPO5, DICER1, CLCC1, YWHAB, UBB, MED9, SLC25A3, RPN1, ATP2A2, HSD17B12, TUBA1B, KANSL3, RAB7A, CCNT2, HADHA, RAB6A,
TUBB4B, ESYT1, MED10, TAF3, YWHAG, TTN, SMC4, ATAD3A, MED21, EAF2, ARFGEF2, MDN1, PRKDC, NUP205, FANCD2, YME1L1, RAB11A, POLR2A, COPA, GLUD1, MED12, SNRPD1, POLR2F, GCN1, LMAN2,
PPT1, CLU, MED6, MED26, TMLHE, DNALI1, PTOV1, MED19, AFF4, RDH11, POLR2K, CYB5R3, SPAG5, FAR1, MYCBPAP, CDK7, MED22, IPO8, GOLGA2, POLR2D

Link: http://www.ncbi.nlm.nih.gov/gene/23097
